# Dmrtb1 (DMRT-like family B with proline-rich C-terminal, 1)

Organism: Mus musculus
Source: ChIP-Atlas target genes
Method: ChIP-seq peaks within 1 kb of the transcription start site, averaged over public experiments; at most 1,000 genes are listed

Genes ranked by mean peak score (398):
Nfat5, Kat6a, Vangl2, Zfp341, Ctnna1, Nfyb, Asmt, Stat3, Def8, Lbr, Cep70, Pknox1, Ciz1, Vmn2r4, Mon1b, Crebzf, Atp8b2, Slc39a3, Oasl1, Map2k6, Mob4, Pyurf, Flad1, Brd2, Naa20,
Ltbp3, Pkn2, Dstn, Jmy, Lonp1, Catsperd, Rad54l2, Phip, Plekhg1, Rara, Syp, Nr3c2, B4galt3, Setx, Nudt1, Spg21, Cdk2, Pan2, Cnot8, Ccm2, Cacna2d1, Faf2, Acly, Stx16, Marchf3,
Dynlt2a2, Dynlt2a3, Ermardl2, Wiz, Usp4, Sobp, Mib2, Dlgap4, Srcap, Psmb2, Gan, Nup153, Zxdb, Rab5b, Fhod3, Tcte3, Necab1, Ermardl1, Zdhhc17, Zfp316, Sharpin, Maf1, Ermard, 3300002I08Rik, Smarcad1,
Mtg1, Septin7, Plxna3, Commd8, Calr4, Hk2, Cpsf1, Akap1, Ptcd2, Mrps27, Sppl3, Commd1, Haus6, Mphosph10, Mcee, Sbf2, Adnp, 1110038F14Rik, Srf, Rpgrip1l, Pex3, Mtres1, Fto, B4galt7, Adat2,
Zmynd11, Exoc2, Clptm1l, Sspn, Eif4e2, Tmbim6, Fbh1, Ankrd16, Xpr1, Pip5kl1, Rptor, Nlk, Man1b1, Cwc22, Hspa8, Trp53rkb, Rora, Hnrnpa0, Bbs2, Fam91a1, Tubb5, Aqp6, Tmem101, Ldha, Dcaf10,
Ankhd1, Usp16, Srpk2, Rlf, Rab33b, Kbtbd2, Atp4a, Nherf1, Mtf2, Ddx39b, Ccdc57, Awat2, Ccnf, Med27, Fra10ac1, Spmap1, Ston1, Sgce, Peg10, Pold4, Ice1, Zfp809, Ttf1, Mrpl2, Klc4,
H1f0, Fam185a, Ccdc146, Tram1, Aebp2, Trim67, Nme1, Limk1, Ptpn9, Twf1, Tmem156, Taco1, Eif2b3, Ubn2, Txnrd1, Supv3l1, Sp2, Zfp442, Morf4l1, Fyco1, Atp6v1g2, Zfp106, Rab21, Kdm4a, Zfp560,
Wdr36, Smu1, Rbm22, Ptpn11, Dffb, Cep104, Nfx1, Appl2, Txnl4a, Naa12, Dock10, Stap2, Lmod1, Tmem250, Cspp1, Cops5, Zbtb11, H4c11, Eif2ak3, Banp, Skic8, Hnrnpl, Ddx46, Secisbp2, Kmt2a,
Mrps18c, Helq, Gtf2h3, Ciroz, Eif2b1, Dnajc13, Tbc1d7, Rnf113a2, Rbm10, Nrp2, Ndufb11, Fancd2, Emc3, Ccdc50, Zbtb35, Lclat1, Klhl36, Slc33a1, Dcun1d1, Zfp951, Ppp1r37, Dcaf15, Bloc1s4, Rhog, Nsd3,
Yap1, Kdm5c, Kat6b, Cops3, Rdx, Kmt5a, Ggnbp2, Cyth2, Trap1, Nfatc2ip, Bnip2, Abi1, Snrpc, Guf1, Mxra7, Cks2, Tcf4, Sorcs2, Ubb, Tbck, Taf9, Rad17, Mrpl48, Kansl3, Dll3,
Ak6, Aimp1, Vps51, Stat1, Psmg1, Palb2, Opa1, Ints12, Gstcd, Dctn5, Chchd1, 1110004F10Rik, Ap1g1, Ahcyl1, Zfpl1, Slc35b4, Sav1, Dnajc16, Cdca5, Ttc4, Proser1, Nhlrc3, BC003965, Slc25a11, Rnf167,
Trp53rka, Fbxw2, Krr1, Coq2, Fdxacb1, Erbin, Ddost, Clpb, Cfap68, Tubgcp6, Tom1, Dmrt1, Niban3, Zfp143, Bms1, Zfp936, Tmbim4, Srgap3, Sec24b, Nucb2, Pabir1, Abhd2, Nfkbia, Mettl26, Gas2l3,
Wdr6, Senp5, Rfesd, Zfp654, Rexo2, Prkacb, Ndel1, Cplane2, Cggbp1, Zmym2, Vasp, Uchl5, Ro60, Rnh1, Neu3, Mymk, Tsn, Ninj2, Ncbp2, Dap3, Arg1, Ncbp2as2, Rab11b, Phb1, Cdk17,
Cct8, Asb7, Terf1, Agfg1, Mettl9, Kif22, Fubp3, Ankle2, Yy1, Usp53, Slc9a1, Prdm9, Ppp1r12b, Eftud2, Dnaaf19, Ran, Ndufaf1, Ttc13, Dedd, Arv1, Tmtc3, Nmnat1, Lzic, Fdx1, Fbxo47,
Cep290, Mboat1, Slc25a25, Pfas, Hjurp, Eps15, A730008H23Rik, Wdr53, Txndc12, Sar1b, Rab5c, Kxd1, Fbxo45, Btf3l4, Vamp4, Chmp4b, Zfp260, Ube2d3, Rnf38, Bcl2l1, Wdr70, Lactb, Rev3l, Erg, Tma7,
Man2c1, Ccdc51, Tdp2, Nbn, Acot13, Elp1, Dhx40, Abitram, Sycp1, Tmem39a, Onecut1, Ift52, Abi2, Eapp, Vcpip1, Wdhd1, Socs4, Atp5mc3, Nme5, Mapk7, Birc5, Ankdd1b, Ing5
